GO term: negative regulation of auxin biosynthetic process
Species: Arabidopsis thaliana
Database: Gene Ontology annotations
Description: Any process that stops, prevents or reduces the frequency, rate or extent of auxin biosynthetic process.
Identifier: GO:1901997
Synonyms: down regulation of IAA biosynthetic process; down regulation of indoleacetic acid anabolism; down regulation of indoleacetic acid biosynthetic process; down regulation of indoleacetic acid formation; down regulation of indoleacetic acid synthesis; down-regulation of IAA biosynthetic process
Parent terms: is a regulation of auxin biosynthetic process; is a negative regulation of hormone biosynthetic process; is a negative regulation of small molecule metabolic process; is a negative regulation of auxin metabolic process
Regulates: negatively regulates indoleacetic acid biosynthetic process
Aspect: biological process
Evidence codes: IDA direct assay

Genes annotated directly (1):
- AT1G80360 (Pyridoxal phosphate (PLP)-dependent transferases superfamily protein): acts upstream of or within, IDA PMID:23377040
